microRNA set: positive regulation of phospholipid biosynthetic process (GO:0071073)
Species: Homo sapiens
Database: miEAA, GO Annotations indirect mature

microRNAs (45):
- hsa-miR-4695-5p
- hsa-miR-6077
- hsa-miR-455-3p
- hsa-miR-4524b-3p
- hsa-miR-6516-5p
- hsa-miR-7160-5p
- hsa-miR-6079
- hsa-miR-4785
- hsa-miR-8065
- hsa-miR-3678-3p
- hsa-miR-1910-3p
- hsa-miR-3125
- hsa-miR-16-5p
- hsa-miR-3133
- hsa-miR-6859-5p
- hsa-miR-144-3p
- hsa-miR-6876-5p
- hsa-miR-7-5p
- hsa-miR-9500
- hsa-miR-6499-3p
- hsa-miR-3907
- hsa-miR-1827
- hsa-miR-4257
- hsa-miR-6086
- hsa-miR-4476
- hsa-miR-3612
- hsa-miR-567
- hsa-miR-377-5p
- hsa-miR-6847-5p
- hsa-miR-665
- hsa-miR-1252-3p
- hsa-miR-6807-5p
- hsa-miR-650
- hsa-miR-6840-3p
- hsa-miR-3916
- hsa-miR-6828-5p
- hsa-miR-4252
- hsa-miR-5680
- hsa-miR-4781-3p
- hsa-miR-4793-3p
- hsa-miR-1-3p
- hsa-miR-8077
- hsa-miR-2467-3p
- hsa-miR-4663
- hsa-miR-6511a-5p
